# Nystagmus (part 2 of 4)

Organism: Homo sapiens
Source: Human Phenotype Ontology gene annotations

Rhythmic, involuntary oscillations of one or both eyes related to abnormality in fixation, conjugate gaze, or vestibular mechanisms.

Genes with this phenotype in their diseases, continued:
- RNF216: cerebellar ataxia-hypogonadism syndrome (OMIM:212840, 2/12); Cerebellar ataxia-hypogonadism syndrome (ORPHA:1173, very frequent)
- PSMD12: Stankiewicz-Isidor syndrome (OMIM:617516, 1/3)
- SCN3A: Non-specific early-onset epileptic encephalopathy (ORPHA:442835, occasional)
- NFU1: hereditary spastic paraplegia 93 (OMIM:620938, 1/8)
- CACNA1F: Cone rod dystrophy (ORPHA:1872, occasional); Åland Islands eye disease (ORPHA:178333, very frequent); Aland island eye disease (OMIM:300600); 2 more
- ATPAF2: Isolated ATP synthase deficiency (ORPHA:254913, occasional)
- DNMT1: Autosomal dominant cerebellar ataxia-deafness-narcolepsy syndrome (ORPHA:314404, occasional)
- LRP4: Cenani-Lenz syndrome (ORPHA:3258, occasional)
- CCDC28B: Bardet-Biedl syndrome 1 (OMIM:209900, 11/11)
- RNASET2: cystic leukoencephalopathy without megalencephaly (OMIM:612951, occasional)
- ARL6: Bardet-Biedl syndrome 1 (OMIM:209900, 11/11); Bardet-Biedl syndrome (ORPHA:110, frequent); Retinitis pigmentosa (ORPHA:791, very frequent)
- YAP1 (Yes1 associated transcriptional regulator): Uveal coloboma-cleft lip and palate-intellectual disability (ORPHA:1473, occasional)
- WNK3: Prieto syndrome (OMIM:309610)
- GABBR1: neurodevelopmental disorder with language delay and variable cognitive abnormalities (OMIM:620502, 1/4)
- PDPN: 1p36 deletion syndrome (ORPHA:1606, occasional)
- ZNF292: intellectual developmental disorder, autosomal dominant 64 (OMIM:619188, 2/15)
- MT-TL2: Alternating hemiplegia of childhood (ORPHA:2131, frequent)
- XYLT2: spondylo-ocular syndrome (OMIM:605822, 1/2); Spondylo-ocular syndrome (ORPHA:85194, occasional)
- ERCC5: Xeroderma pigmentosum-Cockayne syndrome complex (ORPHA:220295, very frequent)
- ACBD6: neurodevelopmental disorder with progressive movement abnormalities (OMIM:620785, 1/45)
- SEMA4A: Cone rod dystrophy (ORPHA:1872, occasional); Retinitis pigmentosa (ORPHA:791, very frequent)
- PLEKHG2: leukodystrophy and acquired microcephaly with or without dystonia; (OMIM:616763, 2/5)
- CRLS1: combined oxidative phosphorylation deficiency 57 (OMIM:620167, 1/4)
- FDXR: Optic atrophy-ataxia-peripheral neuropathy-global developmental delay syndrome (ORPHA:543470, occasional); multiple mitochondrial dysfunctions syndrome 9B (OMIM:620887, 8/15); auditory neuropathy-optic atrophy syndrome (OMIM:617717, 1/8)
- RPIA (ribose 5-phosphate isomerase A): ribose-5-P isomerase deficiency (OMIM:608611)
- PPP3CA: Non-specific early-onset epileptic encephalopathy (ORPHA:442835, occasional)
- PRPF31: Retinitis pigmentosa (ORPHA:791, very frequent)
- BRCA1: Fanconi anemia (ORPHA:84, occasional)
- DEPDC5: Non-specific early-onset epileptic encephalopathy (ORPHA:442835, occasional)
- IFRD1: Spinocerebellar ataxia type 18 (ORPHA:98771, occasional)
- KRAS: cardiofaciocutaneous syndrome 1 (OMIM:115150, 5/17); oculoectodermal syndrome (OMIM:600268); Noonan syndrome (ORPHA:648, occasional); 2 more
- POLR3A: Wiedemann-Rautenstrauch syndrome (OMIM:264090); Wiedemann-Rautenstrauch syndrome (ORPHA:3455, occasional); Tremor-ataxia-central hypomyelination syndrome (ORPHA:447896, frequent)
- RDH12: Retinitis pigmentosa (ORPHA:791, very frequent); Leber congenital amaurosis (ORPHA:65, frequent)
- CRX: Cone rod dystrophy (ORPHA:1872, occasional); Retinitis pigmentosa (ORPHA:791, very frequent); Leber congenital amaurosis (ORPHA:65, frequent); 1 more
- BBS10: Bardet-Biedl syndrome (ORPHA:110, frequent)
- RPGR: Cone rod dystrophy (ORPHA:1872, occasional); X-linked cone-rod dystrophy 1 (OMIM:304020); Retinitis pigmentosa (ORPHA:791, very frequent)
- RECQL4: Baller-Gerold syndrome (ORPHA:1225, occasional)
- SNRNP200: Retinitis pigmentosa (ORPHA:791, very frequent)
- HDAC8: Cornelia de Lange syndrome (ORPHA:199, occasional)
- RRAS2: Noonan syndrome (ORPHA:648, occasional)
- PITPNM3 (PITPNM family member 3): Cone rod dystrophy (ORPHA:1872, occasional)
- SAMD9L: ataxia-pancytopenia syndrome (OMIM:159550); Ataxia-pancytopenia syndrome (ORPHA:2585, frequent)
- RNF113A: Trichothiodystrophy (ORPHA:33364, occasional)
- RAX2: Cone rod dystrophy (ORPHA:1872, occasional)
- SKOR2: Valence-Farazi cerebellar ataxia syndrome (OMIM:621386, 1/1)
- DHDDS: Retinitis pigmentosa (ORPHA:791, very frequent); Non-specific early-onset epileptic encephalopathy (ORPHA:442835, occasional)
- FOXRED1 (FAD dependent oxidoreductase domain containing 1): Isolated complex I deficiency (ORPHA:2609, very frequent)
- DUSP6: Kallmann syndrome (ORPHA:478, occasional)
- PEX5: Infantile Refsum disease (ORPHA:772, frequent); Neonatal adrenoleukodystrophy (ORPHA:44, very frequent); Zellweger syndrome (ORPHA:912, frequent)
- NAA10: Microphthalmia, Lenz type (ORPHA:568, occasional)
- IGBP1: Corpus callosum agenesis-intellectual disability-coloboma-micrognathia syndrome (ORPHA:52055, very frequent); corpus callosum, agenesis of, with impaired intellectual development, ocular coloboma, and micrognathia (OMIM:300472, 2/2)
- PLAA: PLAA-associated neurodevelopmental disorder (ORPHA:521426, occasional); neurodevelopmental disorder with progressive microcephaly, spasticity, and brain anomalies (OMIM:617527, 4/9)
- TRMT2B: Juvenile amyotrophic lateral sclerosis (ORPHA:300605, occasional)
- CNOT3: intellectual developmental disorder with speech delay, autism, and dysmorphic facies (OMIM:618672, 1/16)
- SPG7 (SPG7 matrix AAA peptidase subunit, paraplegin): Spastic paraplegia type 7 (ORPHA:99013, frequent); hereditary spastic paraplegia 7 (OMIM:607259, 18/45)
- MTHFR (methylenetetrahydrofolate reductase): Homocystinuria due to methylene tetrahydrofolate reductase deficiency (ORPHA:395, very rare)
- TET3: Beck-Fahrner syndrome (OMIM:618798, 2/10)
- GBA2: Autosomal recessive spastic paraplegia type 46 (ORPHA:320391, occasional); hereditary spastic paraplegia 46 (OMIM:614409); Autosomal recessive cerebellar ataxia with late-onset spasticity (ORPHA:352641, frequent)
- TSPAN7: intellectual developmental disorder, X-linked 58 (OMIM:300210, 1/1)
- CENPE: microcephaly 13, primary, autosomal recessive (OMIM:616051, 1/2)
- CNGB3: achromatopsia 3 (OMIM:262300, 3/3)
- PITX2: Peters anomaly (ORPHA:708, very rare)
- UNC119: Cone rod dystrophy (ORPHA:1872, occasional)
- PRCD: Retinitis pigmentosa (ORPHA:791, very frequent)
- HSD17B4: d-bifunctional protein deficiency (OMIM:261515, 40/73); Perrault syndrome 1 (OMIM:233400)
- POC1B: Cone rod dystrophy (ORPHA:1872, occasional); cone-rod dystrophy 20 (OMIM:615973, 1/1)
- GRIN2D: Non-specific early-onset epileptic encephalopathy (ORPHA:442835, occasional)
- RNU6-9 (RNA, U6 small nuclear 9): Retinitis pigmentosa (ORPHA:791, very frequent)
- GJA8: Cataract-microcornea syndrome (ORPHA:1377, occasional)
- PLA2G6: neurodegeneration with brain iron accumulation 2B (OMIM:610217); neurodegeneration with brain iron accumulation 2A (OMIM:256600); autosomal recessive Parkinson disease 14 (OMIM:612953, 1/3); 1 more
- DAB1: spinocerebellar ataxia type 37 (OMIM:615945, occasional)
- ALG8 (ALG8 alpha-1,3-glucosyltransferase): ALG8-CDG (ORPHA:79325, occasional)
- KLHL7: Retinitis pigmentosa (ORPHA:791, very frequent)
- TOMM7: Garg-Mishra progeroid syndrome (OMIM:620601, 2/2)
- FASTKD2: combined oxidative phosphorylation deficiency 44 (OMIM:618855, 1/3)
- KIF1A: intellectual disability, autosomal dominant 9 (OMIM:614255, occasional)
- SPATA7: Retinitis pigmentosa (ORPHA:791, very frequent); Severe early-childhood-onset retinal dystrophy (ORPHA:364055, frequent); Leber congenital amaurosis (ORPHA:65, frequent); 1 more
- SLC17A5: Salla disease (OMIM:604369); free sialic acid storage disease, infantile form (OMIM:269920)
- LAMB2: LAMB2-related infantile-onset nephrotic syndrome (OMIM:614199, 3/13); Pierson syndrome (ORPHA:2670, frequent)
- TMEM218: Isolated Joubert syndrome (ORPHA:475, frequent)
- ZNF699: DEGCAGS syndrome (OMIM:619488, 1/13)
- TMEM67: COACH syndrome 1 (OMIM:216360, 7/12); Joubert syndrome with hepatic defect (ORPHA:1454, frequent); Isolated Joubert syndrome (ORPHA:475, frequent); 2 more
- SLC5A6: neurodegeneration, infantile-onset, biotin-responsive (OMIM:618973, 3/3)
- SLC1A3: Alternating hemiplegia of childhood (ORPHA:2131, frequent); episodic ataxia type 6 (OMIM:612656, occasional)
- PEX12: Infantile Refsum disease (ORPHA:772, frequent); Neonatal adrenoleukodystrophy (ORPHA:44, very frequent); Zellweger syndrome (ORPHA:912, frequent); 1 more
- RNU2-2: developmental and epileptic encephalopathy 119 (OMIM:621304, 1/1)
- CACNA1A: spinocerebellar ataxia type 6 (OMIM:183086, 1/5); Familial paroxysmal ataxia (ORPHA:97, very frequent); Alternating hemiplegia of childhood (ORPHA:2131, frequent); 4 more
- OPA3: Autosomal dominant optic atrophy and cataract (ORPHA:67036, frequent); 3-methylglutaconic aciduria type 3 (ORPHA:67047, frequent)
- CDHR1: Cone rod dystrophy (ORPHA:1872, occasional); Retinitis pigmentosa (ORPHA:791, very frequent)
- ELOVL5: Spinocerebellar ataxia type 38 (ORPHA:423296, very frequent); spinocerebellar ataxia type 38 (OMIM:615957, 8/9)
- PMM2: PMM2-congenital disorder of glycosylation (OMIM:212065)
- NDUFS2: Isolated complex I deficiency (ORPHA:2609, very frequent); mitochondrial complex I deficiency, nuclear type 6 (OMIM:618228, 3/6)
- TMEM126B: Isolated complex I deficiency (ORPHA:2609, very frequent)
- GTF2E2: trichothiodystrophy 6, nonphotosensitive (OMIM:616943, occasional); Trichothiodystrophy (ORPHA:33364, occasional)
- BCOR: Microphthalmia, Lenz type (ORPHA:568, occasional)
- SLC2A1: Alternating hemiplegia of childhood (ORPHA:2131, frequent); Hereditary cryohydrocytosis with reduced stomatin (ORPHA:168577, occasional); Stomatin-Deficient Cryohydrocytosis with Mental Retardation, Seizures, Cataracts, and Massive Hepatosplenomegaly (OMIM:608885, 1/1)
- PCYT1A: Leber congenital amaurosis (ORPHA:65, frequent); spondylometaphyseal dysplasia-cone-rod dystrophy syndrome (OMIM:608940, 2/4); Spondylometaphyseal dysplasia-cone-rod dystrophy syndrome (ORPHA:85167, occasional)
- SLC6A19: Hartnup disease (ORPHA:2116, frequent)
- PHIP: PHIP-related behavioral problems-intellectual disability-obesity-dysmorphic features syndrome (OMIM:617991)
- SLC19A3: biotin-responsive basal ganglia disease (OMIM:607483)
- HMX1: oculoauricular syndrome (OMIM:612109, 1/2)
- EP300: Rubinstein-Taybi syndrome due to EP300 haploinsufficiency (ORPHA:353284, occasional)
- TBCD: early-onset progressive diffuse brain atrophy-microcephaly-muscle weakness-optic atrophy syndrome (OMIM:617193, 2/7)
- MYO7A: Usher syndrome type 1B (OMIM:276900, 1/1)
- CRB1: Retinitis pigmentosa (ORPHA:791, very frequent); retinitis pigmentosa 12 (OMIM:600105, 7/7); Leber congenital amaurosis (ORPHA:65, frequent); 1 more
- CLTC: Non-specific early-onset epileptic encephalopathy (ORPHA:442835, occasional)
- SLC12A6: Corpus callosum agenesis-neuronopathy syndrome (ORPHA:1496, occasional)
- TUBA4A: spastic ataxia 11, autosomal dominant (OMIM:621226, 16/21)
- TAT: Tyrosinemia type 2 (ORPHA:28378, frequent)
- SPG11: Autosomal recessive spastic paraplegia type 11 (ORPHA:2822, frequent); Juvenile amyotrophic lateral sclerosis (ORPHA:300605, occasional)
- GLRX5: Childhood-onset spasticity with hyperglycinemia (ORPHA:401866, frequent); spasticity-ataxia-gait anomalies syndrome (OMIM:616859)
- ERCC8: Cockayne syndrome type 1 (OMIM:216400); Cockayne syndrome type 3 (ORPHA:90324, occasional); Cockayne syndrome type 1 (ORPHA:90321, occasional); 1 more
- CASZ1: 1p36 deletion syndrome (ORPHA:1606, occasional)
- GUCA1A: Cone rod dystrophy (ORPHA:1872, occasional)
- LYRM7: mitochondrial complex III deficiency nuclear type 8 (OMIM:615838, 3/7)
- AIPL1: Cone rod dystrophy (ORPHA:1872, occasional); Leber congenital amaurosis (ORPHA:65, frequent)
- SMPD1: Chronic neurovisceral acid sphingomyelinase deficiency (ORPHA:618891, occasional); Chronic visceral acid sphingomyelinase deficiency (ORPHA:77293, very rare)
- BBS12: Bardet-Biedl syndrome (ORPHA:110, frequent)
- GPR143: X-linked recessive ocular albinism (OMIM:300500, 29/29); X-linked recessive ocular albinism (ORPHA:54, very frequent)
- ATAD3A: Ocular anomalies-axonal neuropathy-developmental delay syndrome (ORPHA:496790, occasional); Harel-Yoon syndrome (OMIM:617183, 1/8)
- BLOC1S5: Hermansky-Pudlak syndrome 11 (OMIM:619172, 2/2)
- PEX3: Infantile Refsum disease (ORPHA:772, frequent); Neonatal adrenoleukodystrophy (ORPHA:44, very frequent); peroxisome biogenesis disorder 10B (OMIM:617370, 1/1); 1 more
- MTRR: methylcobalamin deficiency type cblE (OMIM:236270, 1/2); Methylcobalamin deficiency type cblE (ORPHA:2169, occasional)
- FDX2 (ferredoxin 2): mitochondrial myopathy, episodic, with optic atrophy and reversible leukoencephalopathy (OMIM:251900, very rare)
- FGFR1 (fibroblast growth factor receptor 1): Septo-optic dysplasia spectrum (ORPHA:3157, frequent); Kallmann syndrome (ORPHA:478, occasional)
- PTPN22: Giant cell arteritis (ORPHA:397, occasional)
- GABRA5: Non-specific early-onset epileptic encephalopathy (ORPHA:442835, occasional)
- EMC10: neurodevelopmental disorder with dysmorphic facies and variable seizures (OMIM:619264, 2/2)
- CRYBA4: Cataract-microcornea syndrome (ORPHA:1377, occasional)
- KLC2: Spastic paraplegia-optic atrophy-neuropathy syndrome (ORPHA:320406, occasional); spastic paraplegia, optic atropy, and neuropathy (OMIM:609541, 17/22)
- OPN1MW: Cone rod dystrophy (ORPHA:1872, occasional); Blue cone monochromatism (ORPHA:16, frequent); blue cone monochromacy (OMIM:303700, frequent)
- CLTRN: Hartnup disease (ORPHA:2116, frequent)
- FANCG: Fanconi anemia (ORPHA:84, occasional)
- ANKH: craniometaphyseal dysplasia, autosomal dominant (OMIM:123000, 1/2)
- LUZP1: 1p36 deletion syndrome (ORPHA:1606, occasional)
- ADAM9: Cone rod dystrophy (ORPHA:1872, occasional)
- PEX1 (peroxisomal biogenesis factor 1): Infantile Refsum disease (ORPHA:772, frequent); Neonatal adrenoleukodystrophy (ORPHA:44, very frequent); peroxisome biogenesis disorder 1A (Zellweger) (OMIM:214100, 1/2); 1 more
- DLAT: pyruvate dehydrogenase E2 deficiency (OMIM:245348, 1/2)
- CRIPT: Rothmund-Thomson syndrome type 3 (OMIM:615789)
- LRMDA: oculocutaneous albinism type 7 (OMIM:615179, 9/9)
- GABBR2: Non-specific early-onset epileptic encephalopathy (ORPHA:442835, occasional)
- LONP1: CODAS syndrome (ORPHA:1458, occasional)
- RAP1B (RAP1B, member of RAS oncogene family): thrombocytopenia 11 with multiple congenital anomalies and dysmorphic facies (OMIM:620654, 1/5)
- CLRN1 (clarin 1): Retinitis pigmentosa (ORPHA:791, very frequent)
- RGR: Retinitis pigmentosa (ORPHA:791, very frequent)
- PHGDH: PHGDH deficiency (OMIM:601815)
- SYT14: Autosomal recessive cerebellar ataxia-psychomotor delay syndrome (ORPHA:284271, frequent)
- CYP7B1 (cytochrome P450 family 7 subfamily B member 1): Autosomal recessive spastic paraplegia type 5A (ORPHA:100986, very rare); hereditary spastic paraplegia 5A (OMIM:270800, occasional)
- SOS2: Noonan syndrome (ORPHA:648, occasional)
- ESAM: neurodevelopmental disorder with intracranial hemorrhage, seizures, and spasticity (OMIM:620371, 1/1)
- COL18A1 (collagen type XVIII alpha 1 chain): Knobloch syndrome 1 (OMIM:267750, 3/5); Knobloch syndrome (ORPHA:1571, frequent)
- WSB2 (WD repeat and SOCS box containing 2): Luo-Agrawal neurodevelopmental syndrome (OMIM:621552, 1/1)
- CACNA1E: developmental and epileptic encephalopathy, 69 (OMIM:618285)
- PRSS12: intellectual developmental disorder, autosomal recessive 1 (OMIM:249500)
- SREBF1: hereditary mucoepithelial dysplasia (OMIM:158310)
- POLR3K: leukodystrophy, hypomyelinating, 21 (OMIM:619310, 2/2)
- TNFRSF11A: autosomal recessive osteopetrosis 7 (OMIM:612301, 4/8); Dysosteosclerosis (ORPHA:1782, very frequent)
- IQCB1: Leber congenital amaurosis (ORPHA:65, frequent)
- MAD1L1: mosaic variegated aneuploidy syndrome 7 with inflammation and tumor predisposition (OMIM:620189, 1/1)
- STUB1: Autosomal recessive cerebellar ataxia due to STUB1 deficiency (ORPHA:412057, occasional); autosomal recessive spinocerebellar ataxia 16 (OMIM:615768, 2/6)
- GFM1: hepatoencephalopathy due to combined oxidative phosphorylation defect type 1 (OMIM:609060)
- SCLT1: Bardet-Biedl syndrome (ORPHA:110, frequent)
- GJB1: Charcot-Marie-Tooth disease X-linked dominant 1 (OMIM:302800, occasional); X-linked progressive cerebellar ataxia (ORPHA:1175, frequent)
- LIM2: cataract 19 multiple types (OMIM:615277, 19/25)
- MINPP1 (multiple inositol-polyphosphate phosphatase 1): pontocerebellar hypoplasia, type 16 (OMIM:619527, 8/8)
- FANCI: Fanconi anemia (ORPHA:84, occasional)
- NTNG2: neurodevelopmental disorder with behavioral abnormalities, absent speech, and hypotonia (OMIM:618718, 1/16)
- ITPR1: Spinocerebellar ataxia type 29 (ORPHA:208513, frequent); spinocerebellar ataxia type 29 (OMIM:117360, 32/43); aniridia-cerebellar ataxia-intellectual disability syndrome (OMIM:206700, 9/9); 1 more
- ATP13A2: autosomal recessive spastic paraplegia type 78 (OMIM:617225, 1/1); Kufor-Rakeb syndrome (ORPHA:306674, occasional); Juvenile amyotrophic lateral sclerosis (ORPHA:300605, occasional)
- DHX38: Retinitis pigmentosa (ORPHA:791, very frequent)
- GNAT2: achromatopsia 4 (OMIM:613856)
- SIL1: Marinesco-Sjögren syndrome (ORPHA:559, frequent); Marinesco-Sjogren syndrome (OMIM:248800, 20/29)
- MAB21L1: cerebellar, ocular, craniofacial, and genital syndrome (OMIM:618479, 1/1)
- TPP1: autosomal recessive spinocerebellar ataxia 7 (OMIM:609270, 1/1)
- APTX (aprataxin): coenzyme Q10 deficiency, primary, 1 (OMIM:607426)
- PACS2: developmental and epileptic encephalopathy, 66 (OMIM:618067, 3/14); Non-specific early-onset epileptic encephalopathy (ORPHA:442835, occasional)
- CERS1: progressive myoclonic epilepsy type 8 (OMIM:616230, 1/1)
- HKDC1: Retinitis pigmentosa (ORPHA:791, very frequent)
- PYCR2: PYCR2-related microcephaly-progressive leukoencephalopathy (ORPHA:481152, occasional); leukodystrophy, hypomyelinating, 10 (OMIM:616420, occasional)
- DPYD (dihydropyrimidine dehydrogenase): dihydropyrimidine dehydrogenase deficiency (OMIM:274270); Dihydropyrimidine dehydrogenase deficiency (ORPHA:1675, occasional)
- SCN8A: Non-specific early-onset epileptic encephalopathy (ORPHA:442835, occasional)
- CLN5: neuronal ceroid lipofuscinosis 5 (OMIM:256731, occasional)
- TTBK2: spinocerebellar ataxia type 11 (OMIM:604432, 18/18)
- ANKRD11: 16q24.3 microdeletion syndrome (ORPHA:261250, occasional)
- SOX3: Septo-optic dysplasia spectrum (ORPHA:3157, frequent)
- TCEAL1: neurodevelopmental disorder with gait disturbance, dysmorphic facies, and behavioral abnormalities, X-linked (OMIM:301094, 1/7)
- DGUOK: mitochondrial DNA depletion syndrome 3 (hepatocerebral type) (OMIM:251880)
- L1CAM: Hydrocephalus with stenosis of the aqueduct of Sylvius (ORPHA:2182, occasional)
- SLC16A2: Allan-Herndon-Dudley syndrome (ORPHA:59, occasional)
- LRP5: Endosteal hyperostosis, Worth type (ORPHA:2790, occasional)
- NDUFAF3: Isolated complex I deficiency (ORPHA:2609, very frequent)
- AP3B1: Hermansky-Pudlak syndrome 2 (OMIM:608233, 2/2)
- HESX1: Septo-optic dysplasia spectrum (ORPHA:3157, frequent); Kallmann syndrome (ORPHA:478, occasional)
- MC1R: Oculocutaneous albinism type 2 (ORPHA:79432, frequent); oculocutaneous albinism type 2 (OMIM:203200)
- NOTCH2NLC: Neuronal intranuclear inclusion disease (ORPHA:2289, frequent)
- CNNM4: Jalili syndrome (ORPHA:1873, very frequent); Jalili syndrome (OMIM:217080, 5/6)
- NDUFB9 (NADH:ubiquinone oxidoreductase subunit B9): Isolated complex I deficiency (ORPHA:2609, very frequent)
- PTCD3: combined oxidative phosphorylation deficiency 51 (OMIM:619057, 1/1)
- TGM6: Spinocerebellar ataxia type 35 (ORPHA:276193)
- PORCN: Focal dermal hypoplasia (ORPHA:2092, frequent); focal dermal hypoplasia (OMIM:305600)
- TKFC: Congenital cataract-hypertrophic cardiomyopathy-mitochondrial myopathy syndrome (ORPHA:1369, very frequent)
- DARS2: Leukoencephalopathy with brain stem and spinal cord involvement-high lactate syndrome (ORPHA:137898, very rare); leukoencephalopathy with brain stem and spinal cord involvement-high lactate syndrome (OMIM:611105)
- SYT1: infantile hypotonia-oculomotor anomalies-hyperkinetic movements-developmental delay syndrome (OMIM:618218, 5/11); Infantile hypotonia-oculomotor anomalies-hyperkinetic movements-developmental delay syndrome (ORPHA:522077, frequent)
- IFT74: Bardet-Biedl syndrome (ORPHA:110, frequent); Isolated Joubert syndrome (ORPHA:475, frequent)
- KCNJ13: Leber congenital amaurosis 16 (OMIM:614186, 3/3); Severe early-childhood-onset retinal dystrophy (ORPHA:364055, frequent); Leber congenital amaurosis (ORPHA:65, frequent)
- AP3B2: Non-specific early-onset epileptic encephalopathy (ORPHA:442835, occasional)
- ASPA: Canavan disease (OMIM:271900, 6/12)
- CA4 (carbonic anhydrase 4): Retinitis pigmentosa (ORPHA:791, very frequent)
- IL17RD: Kallmann syndrome (ORPHA:478, occasional)
- IDH3B: Retinitis pigmentosa (ORPHA:791, very frequent)
- SEMA3E: CHARGE syndrome (ORPHA:138, frequent)
- RP1L1: Retinitis pigmentosa (ORPHA:791, very frequent)
- UNC80: hypotonia, infantile, with psychomotor retardation and characteristic facies 2 (OMIM:616801)
- CTNNB1: exudative vitreoretinopathy 7 (OMIM:617572)
- SRPX2: Bilateral perisylvian polymicrogyria (ORPHA:98889, occasional)
- FZR1: Non-specific early-onset epileptic encephalopathy (ORPHA:442835, occasional)
- SLC9A1: Lichtenstein-Knorr syndrome (OMIM:616291, occasional)
- PTPMT1: neurodevelopmental disorder with ataxia and brain abnormalities (OMIM:621199, 4/4)
- NR2F1 (nuclear receptor subfamily 2 group F member 1): Optic atrophy-intellectual disability syndrome (ORPHA:401777, very rare); Bosch-Boonstra-Schaaf optic atrophy syndrome (OMIM:615722, 4/6)
- RP2: Retinitis pigmentosa (ORPHA:791, very frequent)
- KDM6A: Kabuki syndrome (ORPHA:2322, occasional); Kabuki syndrome 2 (OMIM:300867, 5/48)
- RNU4-2: neurodevelopmental disorder with hypotonia, brain anomalies, distinctive facies, and absent language (OMIM:620851, 25/51); Retinitis pigmentosa (ORPHA:791, very frequent)
- FAM149B1 (family with sequence similarity 149 member B1): Orofaciodigital syndrome type 6 (ORPHA:2754, frequent)
- AHR: Retinitis pigmentosa (ORPHA:791, very frequent)
- NDUFV2: Isolated complex I deficiency (ORPHA:2609, very frequent); mitochondrial complex I deficiency, nuclear type 7 (OMIM:618229)
- USP8: Autosomal recessive spastic paraplegia type 59 (ORPHA:401795, frequent)
- ARL13B: Isolated Joubert syndrome (ORPHA:475, frequent)
- AP3D1: Hermansky-Pudlak syndrome 10 (OMIM:617050, 1/1); X-linked recessive ocular albinism (ORPHA:54, very frequent); Ocular albinism with late-onset sensorineural deafness (ORPHA:1000, very frequent)
- TWNK: Perrault syndrome 5 (OMIM:616138); mitochondrial DNA depletion syndrome 7 (hepatocerebral type) (OMIM:271245, 1/2); sensory ataxic neuropathy, dysarthria, and ophthalmoparesis (OMIM:607459); 1 more
- ATP6V1E1: autosomal recessive cutis laxa type 2C (OMIM:617402)
- SNX14: autosomal recessive spinocerebellar ataxia 20 (OMIM:616354, 11/22); Intellectual disability-coarse face-macrocephaly-cerebellar hypotrophy syndrome (ORPHA:397709, frequent)
- SLC33A1: Huppke-Brendel syndrome (OMIM:614482, 3/5)
- SCUBE3: short stature, facial dysmorphism, and skeletal anomalies with or without cardiac anomalies 2 (OMIM:619184, 2/15)
- TBC1D24: Rolandic epilepsy-paroxysmal exercise-induced dystonia-writer's cramp syndrome (OMIM:608105, 3/6)
- TMEM63C: spastic paraplegia 87, autosomal recessive (OMIM:619966, 1/7)
- ARL3: Retinitis pigmentosa (ORPHA:791, very frequent); Isolated Joubert syndrome (ORPHA:475, frequent)
- CRYGD: Cataract-microcornea syndrome (ORPHA:1377, occasional)
- SZT2: Non-specific early-onset epileptic encephalopathy (ORPHA:442835, occasional)
- B9D1 (B9 domain containing 1): Isolated Joubert syndrome (ORPHA:475, frequent)
- ATP5F1D: Isolated ATP synthase deficiency (ORPHA:254913, occasional)
- WDR73: Galloway-Mowat syndrome 1 (OMIM:251300)
- FCSK: congenital disorder of glycosylation with defective fucosylation 2 (OMIM:618324, 1/2)
- FUS: Juvenile amyotrophic lateral sclerosis (ORPHA:300605, occasional)
- PRPF8: Retinitis pigmentosa (ORPHA:791, very frequent)
- DTNBP1 (dystrobrevin binding protein 1): Hermansky-Pudlak syndrome 7 (OMIM:614076, 1/1)
- IFT140: short-rib thoracic dysplasia 9 with or without polydactyly (OMIM:266920, 10/13); Retinitis pigmentosa (ORPHA:791, very frequent); Leber congenital amaurosis (ORPHA:65, frequent); 1 more
- TUFM: combined oxidative phosphorylation defect type 4 (OMIM:610678)
- MYT1L: MYT1L-related developmental delay-intellectual disability-obesity syndrome (ORPHA:647799, very rare)
- PROKR2 (prokineticin receptor 2): Septo-optic dysplasia spectrum (ORPHA:3157, frequent); Kallmann syndrome (ORPHA:478, occasional)
- CDK19 (cyclin dependent kinase 19): Non-specific early-onset epileptic encephalopathy (ORPHA:442835, occasional)
- MPZ: Roussy-Lévy syndrome (ORPHA:3115, frequent); Charcot-Marie-Tooth disease type 3 (OMIM:145900, occasional)
- APC2: Sotos syndrome (ORPHA:821, very rare)
- FAM161A: Retinitis pigmentosa (ORPHA:791, very frequent)
- CEP19: Bardet-Biedl syndrome (ORPHA:110, frequent)
- RFC4: Morimoto-Ryu-Malicdan neuromuscular syndrome (OMIM:621010, 1/9)
- NDST1: intellectual developmental disorder, autosomal recessive 46 (OMIM:616116, 1/8)
- GMPPB: GMPPB-related limb-girdle muscular dystrophy R19 (ORPHA:363623, occasional); muscular dystrophy-dystroglycanopathy type B14 (OMIM:615351, 1/4); autosomal recessive limb-girdle muscular dystrophy type 2T (OMIM:615352, 1/3)
- MCOLN1: Mucolipidosis type IV (ORPHA:578, frequent)
- CTBP1: Wolf-Hirschhorn syndrome (OMIM:194190, frequent); Wolf-Hirschhorn syndrome (ORPHA:280, occasional)
- PACS1: Schuurs-Hoeijmakers syndrome (OMIM:615009)
- SNX10: Autosomal recessive malignant osteopetrosis (ORPHA:667, very frequent)
- ACOX1 (acyl-CoA oxidase 1): Peroxisomal acyl-CoA oxidase deficiency (ORPHA:2971, frequent); peroxisomal acyl-CoA oxidase deficiency (OMIM:264470)
- EDNRB: Waardenburg syndrome type 4A (OMIM:277580)
- EMX2: Kallmann syndrome (ORPHA:478, occasional)
- MFSD8: Cone rod dystrophy (ORPHA:1872, occasional)
- SOX2: Septo-optic dysplasia spectrum (ORPHA:3157, frequent)
- NECAP1: Non-specific early-onset epileptic encephalopathy (ORPHA:442835, occasional)
- CNGA1: Retinitis pigmentosa (ORPHA:791, very frequent)
- SCO2: cardioencephalomyopathy, fatal infantile, due to cytochrome c oxidase deficiency 1 (OMIM:604377, 4/6)
- IMPG2: Retinitis pigmentosa (ORPHA:791, very frequent)
- LCA5: Leber congenital amaurosis 5 (OMIM:604537); Severe early-childhood-onset retinal dystrophy (ORPHA:364055, frequent); Leber congenital amaurosis (ORPHA:65, frequent)
- MED11: neurodegeneration with developmental delay, early respiratory failure, myoclonic seizures, and brain abnormalities (OMIM:620327, 2/5)
- ELOVL1: ichthyotic keratoderma, spasticity, hypomyelination, and dysmorphic facial features (OMIM:618527, 2/2)
- LZTFL1: Bardet-Biedl syndrome (ORPHA:110, frequent)
- MMP23B: 1p36 deletion syndrome (ORPHA:1606, occasional)
- FZD5: microphthalmia/coloboma 11 (OMIM:620731, 9/28)
- FMR1: fragile X-associated tremor/ataxia syndrome (OMIM:300623)
- MTPAP: spastic ataxia 4 (OMIM:613672, 2/6); Autosomal recessive spastic ataxia-optic atrophy-dysarthria syndrome (ORPHA:254343, frequent)

Identifier: HP:0000639
Synonyms: Involuntary, rapid, rhythmic eye movements
Parent terms: is a Abnormal involuntary eye movements
Child terms with annotated genes: Gaze-evoked nystagmus (56); Horizontal nystagmus (131); Nystagmus-induced head nodding (19); Rotary nystagmus (26); Congenital nystagmus (25); Vestibular nystagmus (1); Vertical nystagmus (25); Pendular nystagmus (46); Convergence-retraction nystagmus (1); Divergence nystagmus (1)
